# positive regulation of trophoblast cell migration

Organism: Mus musculus
Source: Gene Ontology annotations
Aspect: biological process
Evidence codes: IEA electronic annotation; ISO sequence orthology; ISS sequence or structural similarity

Any process that activates or increases the frequency, rate or extent of trophoblast cell migration.

Genes annotated directly (3):
- Apela (apelin receptor early endogenous ligand): involved in, ISS; ISO
- C1qbp (complement component 1, q subcomponent binding protein): involved in, ISS; ISO
- Syde1 (synapse defective 1, Rho GTPase, homolog 1 (C. elegans)): involved in, ISS; ISO

Genes annotated directly: involved in, IEA; ISO (4):
Acvr1b, Ago2, Smurf2, Vegfa

Identifier: GO:1901165
Synonyms: up regulation of trophoblast cell migration; up-regulation of trophoblast cell migration; upregulation of trophoblast cell migration
Parent terms: is a positive regulation of cell migration; is a positive regulation of developmental process; is a positive regulation of multicellular organismal process; is a regulation of trophoblast cell migration; is a positive regulation of reproductive process
Regulates: positively regulates trophoblast cell migration
